Organism: Homo sapiens
Source: ChEA3 tissue library, other lower GI
Content: genes co-expressed with the factor in samples of this tissue

Co-expressed genes (300):
FBLN5, ZBTB4, PLBD2, ADRA1D, S1PR3, CUX1, MAMLD1, MASP1, FBXL7, TRAM2, HCN2, VAX2, TPP1, LOXL2, MRC2, OLFML2A, NID1, GNA12, LTBP2, PRKCA, EHD2, SERINC4, PXDN, SLC1A5, FKBP10,
CRTAP, ECE1, SSTR1, CYP2F2P, ST6GALNAC4P1, PEAR1, CRTC3, CTIF, SPOCK1, MMP2, C14orf132, TGFBI, KDELR3, SLC16A2, KIF26B, SH3PXD2A, RP11-730A19.9, THBS2, HSPB6, MFAP4, KCTD7, SYPL2, SSC5D, RP5-878I13.2, UBE2R2,
TIMP2, RNF182, PCOLCE, ANTXR1, DPY19L2P5, CLIP3, SLC2A10, GS1-184P14.2, LPAR1, BDKRB2, PCDHGB7, COL5A1, FADS2, CDH13, UBAP2L, MXRA8, GLI2, STXBP1, RASA3, RASL11B, PIP5K1C, LRRC3C, AFAP1, ZSWIM5P1, NID2,
SLC6A9, DUSP7, PPM1AP1, BCL9L, TSSK5P, C6orf89, AC012065.5, COL6A1, TM9SF4, SNAI2, BACE1, VASN, PDGFRB, CREB3L2, SPMAP2L, ARHGAP23, GORASP2, GLIS1, HS3ST3A1, EPAS1, CALU, ALDH1L2, ZMIZ1, KLF17P2, ZMAT3,
LRP1, CRISPLD2, DNM1P34, EDA2R, MTND4P14, ASAP1, IRX2, NDST1, ZYX, SST, FHL2, RP11-339B21.8, HOXD10, CBS, PCDHGA11, AC004057.1, PCDHGA12, CH507-42P11.2, MXRA7, BAG2, PCDHGA7, DKK3, ZFP36L1, GPNMB, IRX2-DT,
GJA3, MEF2D, KLHL29, DVL3, TGFB1, ABL1, TEX261, CALD1, STS, RP11-195F19.29, CDK2AP1, VAT1L, LAMP1, RP11-589M4.4, ACVR1, PTGFRN, OR2S1P, AXL, TBC1D2B, ARCN1, MAGOH3P, MKX, KIRREL1, RP11-212D19.4, PLXNA1,
RIPPLY1, GDF1, PSG5, FOXL2NB, MPZL1, RAB7A, GPR176, RPS26P15, AC009336.19, PCYOX1, POLR2A, NTF4, TFE3, MMP14, MEGF8, ARHGAP6, PLPPR2, EHD3, PRNP, RP11-745H7.1, LOX, PRRX1, WNT5A, PCDHGB2, HTR1B,
DSEL, BCORL1, ZCCHC24, FYCO1, SCN8A, TFAP2C, TBC1D20, SAP130, CTB-88F18.3, AL034550.1, IGFBP4, WASF3, RP11-1348G14.6, ACLY, NR2F2, ADGRA2, CHST2, CDC42EP3, PI4K2A, TTYH3, SELENON, SLC35B2, F2R, LITAF, OSR2,
NCOR2, WIZ, SRPX2, KLF7, CD99L2, ULK1, FOXO3B, C17orf100, TWIST2, SLC9A1, PHF21A, ULBP2, PARVA, AHRR, NALF1, CH17-472G23.1, FAM167A, C11orf87, EXT1, HTR6, BGN, OTULINL, RP11-577H5.5, TGOLN2, FOXJ2,
GPC1, SH3D19, UBQLN2, TEAD3, EPB41L1, PATL1, KIF3C, AC000078.5, UBE2V1, ADAMTS1, MAP1LC3B, ZNF777, EFEMP2, TULP3, GPSM1, PTPRS, SETD7, KCTD10, GOLGA7, LDLR, XPOT, ULBP3, KLHL10, CITED2, UAP1L1,
WNT5B, CACNA1H, ERMP1, AGPAT1, GLIS2, TMEM185B, SF3A1, RP4-614C10.1, DIP2C, ARHGEF17, FGF7, PIK3R2, SPARC, ZFAND3, GS1-124K5.12, C1orf198, ADARB1, ZNF503, HDAC4, PCDHGB5, RP11-100G15.7, CTC-571O20.1, VCL, PCDHGB1, HCFC1,
S100A5, MRTFA, DPYSL2, CGB7, KCND2, RAI1, HSD17B1P1, CNTNAP1, MARVELD1, PIGS, MTSS2, ELSPBP1, SLC12A4, SLC41A1, PCDHGA3, TCAF1P1, SHROOM2, MAP4, QRICH1, TSKU, RCN3, COL14A1, SNX19, SCRN1, RBM15B

Transcription factor: TSHZ1 (teashirt zinc finger homeobox 1)
